Organism: Gallus gallus
Source: Gene Ontology annotations
Aspect: molecular function
Evidence codes: IEA electronic annotation; ISS sequence or structural similarity

Genes annotated directly (3):
- HDAC2 (histone deacetylase 2): enables, ISS; IEA
- HDAC1 (histone deacetylase 1): enables, ISS; IEA
- HDAC3 (histone deacetylase 3): enables, IEA; ISS

Further genes annotated to more specific terms (2):
HDAC8, SIRT1

GO term: protein decrotonylase activity
Catalysis of the reaction: H2O + N6-(2E)-butenoyl-L-lysyl-[protein] = (2E)-2-butenoate + L-lysyl-[protein].
Identifier: GO:0160008
Parent terms: is a hydrolase activity, acting on carbon-nitrogen (but not peptide) bonds, in linear amides
Child terms with annotated genes: histone decrotonylase activity (5)
